elastic fiber assembly (GO:0048251)
Rattus norvegicus, miEAA, GO Annotations indirect mature

microRNAs (1):
rno-miR-29b-3p
